alcohol catabolic process (GO:0046164)
Homo sapiens, miEAA, GO Annotations indirect mature

microRNAs (16):
hsa-miR-1265, hsa-miR-1286, hsa-miR-143-5p, hsa-miR-3665, hsa-miR-376c-3p, hsa-miR-3944-5p, hsa-miR-4464, hsa-miR-4666a-5p, hsa-miR-4722-5p, hsa-miR-4748, hsa-miR-4764-5p, hsa-miR-5087, hsa-miR-657, hsa-miR-6841-5p, hsa-miR-8068, hsa-miR-873-5p
